periventricular stratum of r5Tr
Mus musculus, Enrichr library Allen Brain Atlas

Set type: genes expressed above or below the brain average in a brain structure
Resource: http://www.brain-map.org/

Up-regulated or higher (301):
Aard, Abca4, Abcc2, Abcc8, Abhd10, Abhd2, Abhd8, Acad8, Ace, Acp6, Adamts16, Adh5, ADSS, Adss1, Agpat3, Aicda, Aldh1a3, Aldh2, Aldh5a1, Als2, Ankrd34b, Anxa10, Apba3, Apobr, Apoo,
Aqp1, Armcx5, Asb14, Atg9b, Atp8b1, Avpr2, Bcas1, Bend3, Bivm, Bloc1s1, Blvra, Bola1, Bpifb1, C11ORF24, C1qb, C4ORF19, C4ORF51, C9ORF64, Ca5a, Capza3, Catsper2, Catsper3, Ccdc138, Ccdc38, Ccdc61,
Ccdc78, Cd80, Cebpg, Celsr1, Cflar, Chrac1, Chrna1, Ckap2l, Cldn1, Cldn2, Cnnm2, Cog5, Col11a2, Cpap, Crat, Crip3, Crybg2, Csgalnact2, Csrp2, Ctrl, Cyp2s1, CYP4F2, Cyp7a1, Cys1, Cytl1,
Ddx47, Ddx59, Dgkq, Dmac2, Dmbx1, Dok7, Dsc2, Efs, Egfl8, Ehf, Eif2b3, Eif4ebp3, Elavl1, Elf4, Elovl7, Emx2, Endog, Enpp4, Eogt, Esrrb, Evx1, Fam135a, Fam170a, Fam81b, Fan1,
Farsa, Flt3l, Folr1, Foxa3, Frs3, Fzd4, Gab1, Gabpa, Galnt1, Galntl5, Galr2, Gas2l1, Gem, Gfra3, Gfral, Ghrh, Gkap1, Gpx2, Hacd1, Hadhb, Hmx1, Ibtk, Idua, Igf1, Il7r,
Inhba, Ino80d, Iqch, Isca2, Itga2, Jak3, Kcp, Kdm4d, KIAA0196, KIAA0391, KIAA1324L, Kif13b, Kl, Klhl26, Klhl32, Krt18, Lama1, Lcn9, Limd1, Lin9, Lipt2, Lrrc47, Lrrc8a, Lrrc8c, Ly6g5b,
Ly9, Mab21l2, Mad1l1, Mafk, Map2k3, Mast4, Mb, Mbtd1, Mettl15, Mgat4b, Mier1, Mill2, Mkks, Mospd3, Mrpl13, Mrpl35, Msh5, Myh7, Ndst2, Nek9, Nfatc3, Nhs, Nol7, Nox1, Nox3,
Npbwr1, Nsd2, Nsdhl, Nudcd1, Nxn, Oca2, Olig3, Onecut2, Or8d4, Panx2, Patl2, Pbld1, Pcdhb16, Pcolce2, Pdgfrb, Pdzd7, Pemt, Phb1, Pkd2l1, Pknox1, Plaat5, Plac8, Plekha8, Plekhn1, Pnma5,
Pold4, Pou2af3, Pptc7, Ppy, Prc1, Prodh2, Prpf40b, Ptprc, Rab22a, Rag2, Ralgps1, Rassf6, Raver1, Rbl2, Rel, Rem1, Rfxank, Rgs5, Rhag, Ric3, Rida, Rnd2, Rnf222, Rps17, Sacm1l,
Scaper, Sdad1, Sema3b, Senp5, Serac1, Sh2d3c, She, Siral2, Slc15a4, Slc24a5, Slc25a10, Slc35b1, Slc39a13, Sostdc1, Sox18, Spata20, Spmap2, Srp68, St6galnac4, Stard9, Sycp2, Syt4, Taar5, Tada2b, TAZ,
Tbata, Tbc1d9, Tc2n, Tgfb2, Thumpd2, Timm22, Tjp3, Tln1, Tm9sf4, Tmc4, Tmem176b, Tmem192, Tmem225, Tmem39a, Tmem61, Tmem72, Tmem89, Tmtc3, Top3b, Traf7, Trat1, Trim66, Trip11, Trp53, Trpm6,
Tshb, Tspan32, Tubgcp6, Tymp, Tyw3, Ube2d2a, Ucp3, Usp40, Vcam1, Wdr73, Xirp1, Xrra1, Zbtb49, Zfp112, Zfp2, Zfp276, Zfp341, Zfp622, Zfp786, Zfx, Zkscan5, ZNF251, ZNF585A, Znrd2, Znrf4,
Zscan30

Down-regulated or lower (300):
Trim68 Trdn TAS2R41 Kbtbd4 Pank3 Pip Mmp13 Ccnl2 Cd5 Cep57l1 Ldb2 Fancb Pcsk5 Or4q3 Yipf4 Sack1e Prss33 Etaa1 Zfp422 Lrrc8b C16ORF70 C1ORF56 Btg3 Il23r Btbd2
Scn5a Mri1 Cidea Gpr3 Htra3 Or13g1 C15ORF39 Nop16 Edn2 Plekhf1 Rfesd Cav3 C16ORF91 Itgal Med25 Kcne5 Frmd6 Hsd17b4 Rcc1 C14ORF39 Lrit1 Tex101 Rbpjl Olah P4ha3
Ccdc86 Nxnl1 Tnfrsf11b Kcns2 Adra2c Nemp1 Il12a Itgam Hydin Lsm11 Necap2 Or5a1 Sytl4 C11ORF49 Ctps2 Snu13 Dcaf1 Areg Cdhr5 Fam20a Get4 Cog8 Kras Appbp2 Pdzd4
Tmem213 Usp26 Atf7ip SI Myoz1 Banp Tpd52l1 Cdx1 Fgg Hars2 Utp23 Phf23 Tomm40 OR2T8 LOC728637 Cyb5d2 Utp4 Spint1 Gucy2c C1ORF123 Sgce Rcc1l Bik Fmo2 Chac2
Slc30a1 Ssx2ip Tbc1d10a Zc3h10 Zswim1 Tceal7 B3gnt3 Gnao1 Tmem239 Cpt1b Mpp3 Twf1 Rbm4b Hltf Igsf9 Mei4 Fam110a Dnase1l3 Cbx2 Chrng B3gat2 Dbf4 Actl9 Ccdc7a Doc2b
Lrrc56 C11ORF84 Erich1 Eras Rhebl1 Coro1a Agxt Sdhaf4 Ncan Zdhhc4 Sobp Rrp9 Gp9 Lsm2 Klhdc4 Sil1 Mical1 Slc3a1 Golga4 Cidec Higd1c Mbl2 Lect2 Nox4 Tecpr1
Prkca Gpr156 Dclre1b Ankrd53 Satl1 Or10s1 Alkbh7 B3galnt1 Fcna Acp2 Htra4 Snrnp70 Fam32a Tlcd4 Ppp1r42 C11ORF54 Xrcc4 Kif2c Pcdhb3 Ciao3 Mageh1 Rpap2 Smtnl1 Ncaph Rtp4
Garin5b Extl3 Ung Erbb2 Dcaf12 LOC100132146 Rnpc3 Metap2 Gal3st3 Tesk2 Rgmb Htr6 Ebi3 Pdia5 Pum1 SERPINA1 Mc2r Ap4e1 Gnmt Ttc22 Amacr Timm17b Tcea1 Lipg Nfu1
Foxo1 Lrrc40 Proc Aadac Pla2g15 Lysmd3 C6ORF15 Alg3 Btg2 Hrh2 Retreg1 Padi6 F2rl1 Hbs1l Pirb Scn3a Sirpb1a Il23a Eif4ebp2 C10ORF32 Fbxo48 Zfp608 Rnase10 Gda Eaf2
Tgm4 Serpina10 Gnat1 Lap3 Phtf2 Cd70 Map3k15 Etv2 Polr2h Sh3tc2 Mgat1 Cdca5 Foxs1 Pou4f3 Nans Neto2 Xpo1 Smc4 Klk5 Prrt4 C5ORF30 Or52b2 Rps6kb1 Agpat1 Sds
Cwc15 Nedd4l Rasl10a Crls1 Kctd13 Pla2g3 Duoxa1 Erlec1 Tmem144 Polr3f C19ORF25 Morc1 Nat14 Icos Grhl1 Pan3 C12ORF45 Pde8b Ppef2 Itgb7 Aadat Ltf Arg1 Fgl2 Ddah1
C16ORF93 Ttc8 C11ORF85 Deaf1 Ube2i Spata4 Lhx2 Jrk Slc25a41 Slc33a2 C2ORF49 Traf1 Asb17 Fgd6 Mfap2 Gin1 Cnga2 Il2rb Adam2 Pah Arhgdia Cryba1 Smc5 Mdfi Mcoln2
